Organism: Mus musculus
Source: Alliance of Genome Resources curated wild-type expression
Aspect: anatomical structure

Genes expressed here (35):
- Id4 (inhibitor of DNA binding 4): (TS19, RNA in situ) PMID:8989524
- Dtna (dystrobrevin alpha): (TS15, immunohistochemistry) PMID:15261837; (TS17, immunohistochemistry) PMID:15261837
- Id3 (inhibitor of DNA binding 3): (TS19, RNA in situ) PMID:8989524
- Wnt16 (WNT family member 16): (TS17, RNA in situ) PMID:18351662
- Bmp4 (bone morphogenetic protein 4): (TS15, RNA in situ) PMID:9463347; (TS17, RNA in situ) PMID:9463347; 1 more
- Notch2 (notch 2): (TS17, RNA in situ) PMID:8645602
- Crabp2 (cellular retinoic acid binding protein II): (TS17, RNA in situ) PMID:1333403
- Gpc4 (glypican 4): (TS16, RNA in situ) PMID:15830372
- Spred2 (sprouty-related EVH1 domain containing 2): (TS19, knock-in reporter) PMID:20882678
- Tgfb2 (transforming growth factor, beta 2): (TS17, RNA in situ) PMID:1373953
- Tbx3 (T-box 3): (TS19, immunohistochemistry) PMID:18534921; (TS19, RNA in situ) PMID:18534921
- Scube1 (signal peptide, CUB domain, EGF-like 1): (TS15, RNA in situ) PMID:11087664; (TS17, RNA in situ) PMID:11087664
- Col2a1 (collagen, type II, alpha 1): (TS18, immunohistochemistry) PMID:1879364
- Cdkn1c (cyclin dependent kinase inhibitor 1C): (TS19, immunohistochemistry) PMID:11677056
- Rax (retina and anterior neural fold homeobox): (TS17, immunohistochemistry) PMID:27212025; (TS19, immunohistochemistry) PMID:27212025
- Lhx4 (LIM homeobox protein 4): (TS15, RNA in situ) PMID:9388186
- Wnt11 (WNT family member 11): (TS19, RNA in situ) PMID:18364260
- Fgf10 (fibroblast growth factor 10): (TS17, RNA in situ) PMID:11731482; (TS19, RNA in situ) PMID:17367776
- Olig2 (oligodendrocyte transcription factor 2): (TS17, RNA in situ) PMID:10719888
- Maf (MAF bZIP transcription factor): (TS15, RNA in situ) PMID:10603348; (TS15, knock-in reporter) PMID:10603348
- Hs6st1 (heparan sulfate 6-O-sulfotransferase 1): (TS17, RNA in situ) PMID:15499561; (TS15, RNA in situ) PMID:15499561
- Fgf8 (fibroblast growth factor 8): (TS19, immunohistochemistry) PMID:8582274; (TS15, RNA in situ) PMID:11823447; 10 more
- Epha2 (Eph receptor A2): (TS17, immunohistochemistry) PMID:8183555
- Lhx3 (LIM homeobox protein 3): (TS15, RNA in situ) PMID:9388186
- Smad1 (SMAD family member 1): (TS17, immunohistochemistry) PMID:17359964
- Fzd5 (frizzled class receptor 5): (TS19, RNA in situ) PMID:18489003; (TS17, RNA in situ) PMID:18489003
- Id1 (inhibitor of DNA binding 1, HLH protein): (TS19, RNA in situ) PMID:8989524
- Six6 (sine oculis-related homeobox 6): (TS19, RNA in situ) PMID:10473118; (TS17, RNA in situ) PMID:10473118; 1 more
- Tbx2 (T-box 2): (TS19, RNA in situ) PMID:18534921
- Lamb1 (laminin B1): (TS19, immunohistochemistry) PMID:9603432
- Gja1 (gap junction protein, alpha 1): (TS17, immunohistochemistry) PMID:1315676; (TS19, immunohistochemistry) PMID:1315676; 1 more
- Necab2 (N-terminal EF-hand calcium binding protein 2): (TS17, immunohistochemistry) PMID:11641222
- Stra6 (stimulated by retinoic acid gene 6): (TS19, RNA in situ) PMID:9203140
- Id2 (inhibitor of DNA binding 2): (TS19, RNA in situ) PMID:8989524
- Lama1 (laminin, alpha 1): (TS19, immunohistochemistry) PMID:9603432

Structure: infundibular recess of 3rd ventricle
Identifier: EMAPA:16899
Parent terms: part of future neurohypophysis; part of 3rd ventricle
